# gamma-aminobutyric acid:sodium:chloride symporter activity

Organism: Mus musculus
Source: Gene Ontology annotations
Aspect: molecular function
Evidence codes: EXP inferred from experiment; IBA biological aspect of ancestor; IDA direct assay; IEA electronic annotation; ISO sequence orthology; ISS sequence or structural similarity

Enables the transfer of a solute or solutes from one side of a membrane to the other according to the reaction: gamma-aminobutyric acid(out) + Na+(out) + Cl-(out) = gamma-aminobutyric acid(in) + Na+(in) + Cl(in).

Genes annotated directly (6):
- Slc6a1 (solute carrier family 6 (neurotransmitter transporter, GABA), member 1): enables, EXP PMID:15234345; IDA PMID:16150932; IDA PMID:30270321; IDA PMID:8420981; 3 more
- Slc6a11 (solute carrier family 6 (neurotransmitter transporter, GABA), member 11): enables, IDA PMID:30270321; IDA PMID:8420981; IEA; IBA; 1 more
- Slc6a12 (solute carrier family 6 (neurotransmitter transporter, betaine/GABA), member 12): enables, IDA PMID:1517200; IEA; ISS; IBA; 1 more
- Slc6a13 (solute carrier family 6 (neurotransmitter transporter, GABA), member 13): enables, IDA PMID:22896705; IDA PMID:30270321; IDA PMID:8420981; IEA; 2 more
- Slc6a6 (solute carrier family 6 (neurotransmitter transporter, taurine), member 6): enables, IDA PMID:30270321; EXP PMID:9375654; IBA; ISO
- Slc6a8 (solute carrier family 6 (neurotransmitter transporter, creatine), member 8): enables, IBA

Identifier: GO:0005332
Synonyms: 4-aminobutanoate:sodium symporter activity; 4-aminobutyrate:sodium symporter activity; betaine/GABA:sodium symporter activity; GABA:sodium symporter activity; gamma-aminobutyric acid:sodium symporter activity
Parent terms: is a amino acid:sodium symporter activity; is a organic acid:sodium symporter activity; is a gamma-aminobutyric acid transmembrane transporter activity; is a secondary active monocarboxylate transmembrane transporter activity; is a sodium:chloride symporter activity
